Organism: Rattus norvegicus
Source: Rat Genome Database disease ontology annotations
Evidence codes: ISO sequence orthology

Genes annotated directly (1):
- Ednrb (endothelin receptor type B): ISO from CTD; ISO from OMIM

Disease: ABCD syndrome
A syndrome that is characterized by albinism, black lock, cell migration disorder of the neurocytes of the gut and sensorineural deafness and has material basis in a mutation in the endothelin B receptor gene (EDNRB).
Identifier: DOID:0050600
Synonyms: ABCDS; albinism, black lock, cell migration disorder of the neurocytes of the gut, and deafness
Parent terms: is a autosomal recessive disease; is a Waardenburg syndrome
